# EGR4 (early growth response 4)

Organism: Homo sapiens
Source: ChEA3 tissue library, retina
Content: genes co-expressed with the factor in samples of this tissue

Co-expressed genes (300):
RP11-602M11.4 NMD3P1 DHFRP2 RP11-32P22.1 RP4-668E10.3 CBLIF RPL7L1P2 RP11-293G6__B.8 U91328.2 AC006499.4 RP11-365D9.1 RP11-556G22.1 CTD-2108O9.4 RP11-641C17.4 CTD-2007F2.1 NIPA2P1 TPMTP2 MARK2P15 CNN2P10 CTD-2526L21.3 OR13A1 RP11-735A19.2 FSCN1P1 H4C10P RP11-432M8.8
RP13-225O21.5 RP4-668E10.2 NUDT19P5 RP11-746P2.6 OSTCP8 UROC1 RP11-641C17.3 PRAMEF9 FMO10P NR5A1 RP11-18B3.2 ADH5P3 RP11-107P7.1 H1-6 KNOP1P4 PRAMEF26 RP11-310A13.2 ARAFP3 TRIM51CP TRIM60P17 DPRXP2 HTR6 RP11-261B23.1 RP11-393M18.5 ACTL8
ASCL5 C3orf80 RPL7P39 RP11-956A19.1 RP11-270L13.1 RP11-436M15.1 ROBO2P1 CCNL2P1 RP1-66H9.1 MROH9 RP11-5A11.2 RP11-49G2.4 RP11-499P1.1 AMN AC068135.1 RP11-173E2.1 KRT18P7 RP11-10A2.1 RP11-345I18.4 RP11-479I16.2 HNRNPLP2 NDUFAF4P4 RP11-432I13.6 SUMO2P14 RP11-342F17.1
SHISAL2B RP11-165N19.2 RP11-119H12.4 EDDM3CP RP1-99E18.2 RP4-735N21.1 RP1-62D2.4 MYCN FMO8P RAP1BP2 RP11-819M15.1 AC090625.1 RP11-449H3.2 CYP27B1 DNAJC19P6 RP11-241F15.10 RP11-1H8.1 NBAS IL2 AC090945.1 MTCO3P15 CTD-2270N23.1 SNX18P7 MTND1P36 CTD-2285G11.1
RP11-119H12.5 EIF1P1 FDPSP1 FRG1KP HMGB1P46 BRD7P4 PPIHP1 RP11-296O14.2 MTATP6P30 CTD-2560C21.1 KLRG2 RP13-395E19.4 RP11-708L7.9 MTND5P40 SSU72L6 RP11-423F24.3 RP11-214O14.1 MRPL35P3 SETP10 RP11-73B2.6 HNRNPMP1 RBBP4P1 FOXD4 RPS3AP17 SMC6
OR2W6P DUX4L1 DUX4L2 DUX4L3 DUX4L5 DUX4L6 DEFB133 ZNF727 RP11-430C7.2 CYCSP29 ZDHHC23 VENTXP3 CTD-2266L18.1 RP11-269M20.2 DDX1 PGAM1P10 RP11-63K6.1 RP11-478C6.2 RP11-224O19.4 RPL4P2 KARS1P1 RP11-415H23.4 RCC2P6 RP11-109N23.6 OR2B2
COQ10BP2 ARL2BPP4 DOCK8-AS1 AP000648.6 TRIAP1P1 RP11-5A11.1 RP13-395E19.2 RP11-39E3.4 CTD-2651C21.3 GS1-124K5.8 RP11-71H17.1 CRISP2 RP11-422P24.9 FMO11P RCC2P4 RP11-810D13.1 RP11-445P19.2 SLC66A2P1 LRRC26 RP11-480G3.1 RP11-1281K21.2 FAM43B RP11-706C16.13 RP3-481F12.1 AC243790.1
RP11-1217F2.22 AC005741.2 RP11-293A21.2 RP11-432I13.5 CR392000.1 AC079355.1 RP11-351E7.2 AL162151.3 TRIM49D1 RP11-390G14.1 RP11-535M15.2 MTCO1P15 GPR151 RPL7L1P12 TGIF2P1 RP11-613M10.8 GS1-111G14.1 RAD51AP2 EIF4A1P11 RP11-406H23.5 RP3-366N23.4 GTF3AP5 RP4-581O6.1 SNX18P25 AC124312.1
DPRXP1 FKBP1AP3 RP11-109N23.5 TRIM49B RP11-567G24.1 RP11-313C15.2 CTC-422A18.2 AURKAP1 IFIT1P1 RP11-746P2.3 PSMA3P1 CHCHD4P5 MTATP6P15 AC055733.1 RP11-134G8.2 RPL30P7 DUSP2 CRYZP2 RP11-529H22.1 SSU72L1 LIN28B RP11-39E3.5 PNPLA1 ENPP7P4 NPFF
SLC10A1 HMGB3P4 CALHM6 RP11-384B12.2 RP11-261B23.2 RP11-367O10.1 RP11-592H6.3 RP11-578F21.1 RPS7P7 RP11-534P19.1 RP11-262H14.5 SUMO2P19 RP4-809F4.1 PRAMEF12 RP11-11N6.1 RP11-324E6.4 AC021876.4 OR13Z3P FXNP2 RP11-801G16.2 ZDHHC22 AC004556.1 RAB5CP1 CICP5 GEN1
RPL5P8 RP11-384B12.3 AC005229.5 AC006499.1 RP11-50D9.4 SCOCP1 AC096775.2 RP11-340I6.4 OXCT2 HSPA8P3 LDHAL6FP GALNT14 TRAF3 KCNK5 AC080002.1 RP11-2H8.4 PUS7 RP11-493G17.4 TRAJ54 RP11-651K21.1 TCF24 CTC-422A18.1 ABCF2P2 ZMYND19P1 GABRA5
CCDC88C DDN DUTP1 RAF1P1 RP11-334A14.2 AC011406.2 AC064850.4 RP11-234N17.1 RPL3P4 RP11-484M3.5 H2AC10P RPL7P25 H1-12P PRF1 FAAHP1 MS4A13 RAPGEF5 RPL35AP23 ZNF679 C9orf43 CAMKV LHX3 RP11-577H5.1 HAUS1P3 SLC25A6P5
